# regulation of prostaglandin biosynthetic process

Organism: Rattus norvegicus
Source: Gene Ontology annotations
Aspect: biological process
Evidence codes: ISO sequence orthology

Any process that modulates the frequency, rate or extent of the chemical reactions and pathways resulting in the formation of prostaglandin.

Genes annotated directly (1):
- Fabp5 (fatty acid binding protein 5): involved in, ISO

Further genes annotated to more specific terms (17):
- Anxa1 (annexin A1)
- Avp (arginine vasopressin)
- Avpr1a (arginine vasopressin receptor 1A)
- Cd74 (CD74 molecule)
- Edn1 (endothelin 1)
- Edn2 (endothelin 2)
- Il1b (interleukin 1 beta)
- Mapk9 (mitogen-activated protein kinase 9)
- Mir132 (microRNA 132)
- Mir204 (microRNA 204)
- Pibf1 (progesterone immunomodulatory binding factor 1)
- Pla2g3 (phospholipase A2, group III)
- Pla2g4a (phospholipase A2 group 4A)
- Plaa (phospholipase A2, activating protein)
- Pparg (peroxisome proliferator-activated receptor gamma)
- Ptgs2 (prostaglandin-endoperoxide synthase 2)
- Sirt1 (sirtuin 1)

Identifier: GO:0031392
Synonyms: regulation of prostaglandin anabolism; regulation of prostaglandin biosynthesis; regulation of prostaglandin formation; regulation of prostaglandin synthesis
Parent terms: is a regulation of unsaturated fatty acid biosynthetic process
Regulates: regulates prostaglandin biosynthetic process
Child terms with annotated genes: negative regulation of prostaglandin biosynthetic process (4); positive regulation of prostaglandin biosynthetic process (13)
